Gene set: ADENOVIRUS VECTOR
Species: Homo sapiens
Database: Harmonizome dataset DGIdb Drug Targets 2026
Link: https://dgidb.org/results?searchType=drug&searchTerms=ADENOVIRUS VECTOR
Set type: drug
Association: protein-drug associations by data aggregation and curation
Measurement: association by data aggregation

Genes (14):
- HK1 (hexokinase 1)
- CR2 (complement C3d receptor 2)
- CCL21 (C-C motif chemokine ligand 21)
- PLAUR (plasminogen activator, urokinase receptor)
- MLANA (melan-A)
- IL5 (interleukin 5)
- FST (follistatin)
- AGT (angiotensinogen)
- TG (thyroglobulin)
- GFAP (glial fibrillary acidic protein)
- CYP19A1 (cytochrome P450 family 19 subfamily A member 1)
- SLC2A4 (solute carrier family 2 member 4)
- HRAS (HRas proto-oncogene, GTPase)
- PIK3CG (phosphatidylinositol-4,5-bisphosphate 3-kinase catalytic subunit gamma)
